Gene set: Luminal B Breast Carcinoma
Species: Homo sapiens
Database: Enrichr library DisGeNET
Set type: genes associated with a disease
Resource: https://www.disgenet.org

Genes (79):
VPS72, CA9, RICTOR, IGF1R, PPP4R1, ZNF703, EFNB1, PGR, KRT8, FTL, NRP2, KCNB2, BRMS1, TP53, BRCA2, TOP2A, SERPINB5, EYA1, MUC1, EIF4E, ERBB2, JMJD6, FGFR2, MELK, PIK3CA,
BRCA1, CDH1, SULT4A1, CD274, NFKB1, STX1A, CCNB1, NAT2, GATA3, YES1, TYMS, BCL2, SIX1, TFPI, PIK3CG, RB1, QSOX1, GSTP1, RASAL2, FGFR1, ZBTB14, PIK3CB, PDXP, CCND1, CD44,
TOX3, MYC, UTRN, CFL1, TSC1, MIEN1, KAT6A, F3, PHB1, EPCAM, CD24, ESPL1, NHERF1, PEBP1, STAT3, PIK3CD, TNF, APP, HRH1, CCL2, GMPS, EGFR, PHF20L1, CHEK2, MMP9,
KRT18, CCDC170, GAPDH, ESR1
